# nicotinamide phosphoribosyltransferase activity

Organism: Danio rerio
Source: Gene Ontology annotations
Aspect: molecular function
Evidence codes: IBA biological aspect of ancestor; IEA electronic annotation

Catalysis of the reaction: diphosphate + nicotinamide mononucleotide = 5-phospho-alpha-D-ribose 1-diphosphate + H+ + nicotinamide.

Genes annotated directly (1):
- nampt4.1 (nicotinamide phosphoribosyltransferase 4, tandem duplicate 1): enables, IEA

Genes annotated directly: enables, IEA; IBA (4):
nampt1, nampt2, nampt3.1, nampt3.2

Identifier: GO:0047280
Parent terms: is a pentosyltransferase activity
